# MSA2 (Msa2p)

Organism: Saccharomyces cerevisiae
Source: TFLink, small- and large-scale evidence

Targets (4):
- HSP12 (lipid-binding protein HSP12)
- MSB2 (Msb2p)
- FLO11 (Flo11p)
- FMP45 (Fmp45p)
